Organism: Caenorhabditis elegans
Source: WormEnrichr
Each entry lists genes linked to a human disease.

## congenital myasthenic syndrome 4C(DOID:0110679)
Genes: acr-3, acr-2, lev-1, gfat-2, unc-29, gfat-1

## congenital myasthenic syndrome 1A(DOID:0110663)
Genes: acr-12, unc-38, lev-8, acr-6, unc-63, acr-8

## autosomal dominant nocturnal frontal lobe epilepsy 4(DOID:0060685)
Genes: acr-12, unc-38, lev-8, acr-6, unc-63, acr-8

## congenital myasthenic syndrome 1B(DOID:0110662)
Genes: acr-12, unc-38, lev-8, acr-6, unc-63, acr-8

## autosomal dominant nocturnal frontal lobe epilepsy 1(DOID:0060682)
Genes: acr-12, unc-38, lev-8, acr-6, unc-63, acr-8

## dilated cardiomyopathy 1R(DOID:0110456)
Genes: act-1, act-3, act-2, act-5, act-4

## hypertrophic cardiomyopathy 11(DOID:0110317)
Genes: act-1, act-3, act-2, act-5, act-4

## nemaline myopathy 3(DOID:0110927)
Genes: act-1, act-3, act-2, act-5, act-4

## thoracic aortic aneurysm(DOID:14004)
Genes: act-1, act-3, act-2, nmy-1, act-5, act-4, nmy-2, egl-4

## atrial heart septal defect 5(DOID:0110110)
Genes: act-1, act-3, act-2, act-5, act-4

## Moyamoya disease(DOID:13099)
Genes: act-1, gcy-31, act-3, act-2, gcy-35, act-5, act-4

## Cowden disease(DOID:6457)
Genes: daf-18, sdhb-1, akt-1, age-1, akt-2, sdhd-1

## stomach cancer(DOID:10534)
Genes: egl-15, let-23, age-1, let-60, klf-2

## ovarian cancer(DOID:2394)
Genes: hmp-2, bar-1, akt-1, age-1, akt-2, pdr-1

## schizophrenia(DOID:5419)
Genes: akt-1, cht-1, ser-1, akt-2, daao-1, tyra-3, mthf-1, snn-1

## Emery-Dreifuss muscular dystrophy(DOID:11726)
Genes: zyg-12, anc-1, lmn-1, lem-2, emr-1, unc-83

## Bardet-Biedl syndrome(DOID:1935)
Genes: osm-12, bbs-2, bbs-1, bbs-5, bbs-4, bbs-9, bbs-8, arl-6

## hyperekplexia 1(DOID:0060696)
Genes: moc-1, lin-46, avr-15, glc-4, avr-14, glc-2, glc-3, glc-1

## hyperekplexia 2(DOID:0060697)
Genes: avr-15, glc-4, avr-14, glc-2, glc-3, glc-1

## complex cortical dysplasia with other brain malformations 6(DOID:0090136)
Genes: tbb-1, tbb-2, tbb-4, ben-1, mec-7

## congenital fibrosis of the extraocular muscles(DOID:0080143)
Genes: klp-12, ceh-17, tbb-1, tbb-2, tbb-4, ben-1, mec-7

## complex cortical dysplasia with other brain malformations 1(DOID:0090137)
Genes: tbb-1, tbb-2, tbb-4, ben-1, mec-7

## complex cortical dysplasia with other brain malformations 5(DOID:0090135)
Genes: tbb-1, tbb-2, tbb-4, ben-1, mec-7

## complex cortical dysplasia with other brain malformations 7(DOID:0090132)
Genes: tbb-1, tbb-2, tbb-4, ben-1, mec-7

## microphthalmia(DOID:10629)
Genes: ttx-1, cchl-1, sox-2, ceh-10, ceh-32, K10C3.4

## papillary thyroid carcinoma(DOID:3969)
Genes: kin-2, ceh-27, ncl-1, ceh-24, nhl-2, golg-5, T09B9.4

## prostate cancer(DOID:10283)
Genes: daf-18, tsp-11, ehbp-1, mdl-1, chk-2, chkr-2, elac-2, klf-2

## megaconial type congenital muscular dystrophy(DOID:0110632)
Genes: ckb-4, cka-2, ckb-1, cka-1, ckb-3, ckb-2

## autosomal recessive limb-girdle muscular dystrophy type 2A(DOID:0110275)
Genes: clp-7, clp-4, clp-3, clp-6, clp-1

## Cornelia de Lange syndrome(DOID:11725)
Genes: scc-2, him-1, scc-1, coh-1, smc-3

## nephrotic syndrome(DOID:1184)
Genes: mec-2, rhi-1, lam-1, plc-1, coq-8, sto-3, dgk-2

## MELAS syndrome(DOID:3687)
Genes: ND5, ctc-1, CYTB, ctc-3, ND1, ctc-2

## Leber hereditary optic neuropathy(DOID:705)
Genes: ND5, ND4, CYTB, ctc-3, ND1

## premature ovarian failure(DOID:5426)
Genes: nhr-2, cyk-1, nhr-25, scc-3, dbl-1, nhr-91

## neural tube defect(DOID:0080074)
Genes: mtrr-1, K07E3.4, dao-3, mthf-1, metr-1

## neurodegenerative disease(DOID:1289)
Genes: deg-1, mec-17, glt-3, tsp-17, deg-3, mec-4

## esophageal atresia/tracheoesophageal fistula(DOID:0080171)
Genes: tra-1, ztf-14, sox-2, dog-1, chd-7, xpf-1

## Down syndrome(DOID:14250)
Genes: pad-2, pad-1, elt-1, mbk-2, unc-26, mbk-1, rcan-1, cysl-2

## cutis laxa(DOID:3144)
Genes: unc-32, pycr-1, alh-13, vha-7, vha-6, fbl-1, vha-5

## cataract 13 with adult i phenotype(DOID:0110242)
Genes: gly-15, gly-16, gly-17, gly-18, gly-1, gly-19


Collection: Human Diseases from WormBase 2018
